endothelial tip cell fate specification (GO:0097102)
Homo sapiens, miEAA, GO Annotations indirect mature

microRNAs (17):
- hsa-miR-320a-3p
- hsa-miR-206
- hsa-miR-335-5p
- hsa-miR-1-3p
- hsa-miR-130b-3p
- hsa-miR-9-5p
- hsa-miR-148a-3p
- hsa-miR-124-3p
- hsa-miR-26a-5p
- hsa-miR-186-5p
- hsa-miR-34a-5p
- hsa-miR-16-5p
- hsa-miR-152-3p
- hsa-miR-218-5p
- hsa-miR-338-5p
- hsa-miR-338-3p
- hsa-miR-181a-5p
